autoimmune hepatitis
Xenopus laevis, Alliance of Genome Resources disease annotations

An autoimmune disease of gastrointestinal tract that results in inflammation located in liver caused by the body's immune system attacking the liver cells.

Identifier: DOID:2048
Synonyms: autoimmune chronic active hepatitis; autoimmune chronic hepatitides; Autoimmune Chronic Hepatitis; autoimmune hepatitides; autoimmune hepatitis with centrilobular necrosis
Parent terms: is a autoimmune disease of gastrointestinal tract; is a Chronic Hepatitis
Evidence codes: IEA electronic annotation

Associated genes (22):
- adipoq.L (adiponectin, C1Q and collagen domain containing L homeolog): marker via orthology, IEA based on ADIPOQ (Hsa)
- adipoq.S (adiponectin, C1Q and collagen domain containing S homeolog): marker via orthology, IEA based on ADIPOQ (Hsa)
- ctla4.L (cytotoxic T-lymphocyte associated protein 4 L homeolog): implicated via orthology, IEA based on CTLA4 (Hsa)
- ctla4.S (cytotoxic T-lymphocyte associated protein 4 S homeolog): implicated via orthology, IEA based on CTLA4 (Hsa)
- cyp2d6.S (ytochrome P450 family 2 subfamily D member 6 S homeolog): implicated via orthology, IEA based on CYP2D6 (Hsa)
- f2.L (coagulation factor II, thrombin L homeolog): marker via orthology, IEA based on F2 (Hsa) | implicated via orthology, IEA based on F2 (Hsa)
- f2.S (coagulation factor II, thrombin S homeolog): implicated via orthology, IEA based on F2 (Hsa) | marker via orthology, IEA based on F2 (Hsa)
- fas.S (Fas cell surface death receptor S homeolog): marker via orthology, IEA based on FAS (Hsa)
- hras.L (HRas proto-oncogene, GTPase L homeolog): implicated via orthology, IEA based on HRAS (Hsa)
- pdcd1.L (programmed cell death 1 L homeolog): implicated via orthology, IEA based on PDCD1 (Hsa)
- pdcd1.S (programmed cell death 1 S homeolog): implicated via orthology, IEA based on PDCD1 (Hsa)
- pdia3.L (protein disulfide isomerase family A member 3 L homeolog): implicated via orthology, IEA based on PDIA3 (Hsa)
- pdia3.S (protein disulfide isomerase family A member 3 S homeolog): implicated via orthology, IEA based on PDIA3 (Hsa)
- stat4.L (signal transducer and activator of transcription 4 L homeolog): implicated via orthology, IEA based on STAT4 (Hsa)
- tnf.L (tumor necrosis factor L homeolog): marker via orthology, IEA based on TNF (Hsa)
- tnf.S (tumor necrosis factor S homeolog): marker via orthology, IEA based on TNF (Hsa)
- vdr.L (vitamin D receptor L homeolog): implicated via orthology, IEA based on VDR (Hsa)
- vdr.S (vitamin D receptor S homeolog): implicated via orthology, IEA based on VDR (Hsa)
- vegfa.L (vascular endothelial growth factor A L homeolog): marker via orthology, IEA based on VEGFA (Hsa)
- vegfa.S (vascular endothelial growth factor A S homeolog): marker via orthology, IEA based on VEGFA (Hsa)
- zfhx3.L (zinc finger homeobox 3 L homeolog): marker via orthology, IEA based on ZFHX3 (Hsa)
- zfhx3.S (zinc finger homeobox 3 S homeolog): marker via orthology, IEA based on ZFHX3 (Hsa)
